TG(18:0/20:3n6/22:5(7Z,10Z,13Z,16Z,19Z))
Homo sapiens, Harmonizome dataset HMDB Metabolites of Enzymes

Link: http://www.hmdb.ca/metabolites/HMDB45178
Set type: metabolite
Association: protein-metabolite associations by manual literature curation
Measurement: association by literature curation

Genes (34):
MOGAT2, PNPLA3, APOA4, APOE, APOB, APOA1, LIPC, PNPLA4, MOGAT1, CD36, P4HB, PNLIP, LPL, PNLIPRP1, CES1, MTTP, PLB1, CPT1A, APOC3, APOA5, MOGAT3, LIPF, LIPE, CPT1B, CPT2,
CEL, DGAT1, PNLIPRP2, CETP, DGAT2, SLC27A1, LIPG, MGLL, LIPA
